Phenotype: Histiocytoma
Organism: Homo sapiens
Source: Human Phenotype Ontology gene annotations
A neoplasm containing histiocytes.
Identifier: HP:0012315
Parent terms: is a Fibrous tissue neoplasm

Genes with this phenotype in their diseases (2):
- CREB1 (cAMP responsive element binding protein 1): Angiomatoid Fibrous Histiocytoma (OMIM:612160)
- MTAP (methylthioadenosine phosphorylase): diaphyseal medullary stenosis-bone malignancy syndrome (OMIM:112250)
